Lymphoma, Follicular, Grade 1
Homo sapiens, DisGeNET, all sources

UMLS: C1956130
Class: Neoplastic Process

Score 0.3 or more (15):
BCL2 ATP6V1B2 ATP6AP1 CREBBP EBF1 EZH2 KDSR IFNA2 MTHFR MTR MYD88 TNFAIP3 TYMS KMT2D RRAGC

Score below 0.1, mostly text-mined (7):
MME, CCND1, CD5, CDK4, SELL, DLEU1, CYP4V2
